ABC-type 3',5'-cyclic GMP transmembrane transporter activity
Mus musculus, Gene Ontology annotations

Enables the transfer of a solute or solutes from one side of a membrane to the other according to the reaction: ATP + H2O + 3',5'-cyclic GMP(in) = ADP + phosphate + 3',5'-cyclic GMP(out).

Identifier: GO:1905948
Synonyms: 3',5'-cyclic GMP transmembrane-transporting ATPase activity; ATP-dependent 3',5'-cyclic GMP transmembrane transporter activity; ATPase-coupled cGMP transmembrane transporter activity
Parent terms: is a guanine nucleotide transmembrane transporter activity; is a purine ribonucleotide transmembrane transporter activity; is a ABC-type transporter activity
Aspect: molecular function
Evidence codes: EXP inferred from experiment; ISO sequence orthology

Genes annotated directly (2):
- Abcc5 (ATP-binding cassette, sub-family C member 5): enables, EXP PMID:17229149; ISO
- Abcc4 (ATP-binding cassette, sub-family C member 4): enables, ISO
